Organism: Homo sapiens
Source: DisGeNET, all sources
Class: Disease or Syndrome

Score below 0.1, mostly text-mined (13):
- AKR1B1 (aldo-keto reductase family 1 member B)
- CASP3 (caspase 3)
- CRYGD (crystallin gamma D)
- EPHA2 (EPH receptor A2)
- IL1B (interleukin 1 beta)
- IL6 (interleukin 6)
- LAMA3 (laminin subunit alpha 3)
- SOD1 (superoxide dismutase 1)
- TGFB1 (transforming growth factor beta 1)
- TGFB2 (transforming growth factor beta 2)
- EAF2 (ELL associated factor 2)
- TCHP (trichoplein keratin filament binding)
- MIR15A (microRNA 15a)

Disease: Induced cataract
UMLS: C1708502
